increased mitophagy during stationary phase
Schizosaccharomyces pombe, PomBase single-locus phenotype annotations

A cellular process phenotype in which the occurrence of mitophagy is increased during stationary phase.

Identifier: FYPO:0008360
Parent terms: is a increased mitophagy

Genes whose perturbation gives this phenotype (2):
- yme1 (i-AAA protease Yme1): yme1delta (deletion, Western blot assay) PMID:35820914
- mgr3 (TPR repeat-containing protein): mgr3delta (deletion, Western blot assay) PMID:35820914
